# WAY-385860

Organism: Homo sapiens
Source: Probes & Drugs

Targets (5):
- MAPT (microtubule associated protein tau): biochemical pActivity 4.4
- PEPD (peptidase D): biochemical pActivity 6.17
- MEN1 (menin 1): biochemical pActivity 4.55
- KMT2A (lysine methyltransferase 2A): biochemical pActivity 4.55
- KDM4E (lysine demethylase 4E): biochemical pActivity 4.45
